microRNA set: regeneration (GO:0031099)
Species: Rattus norvegicus
Database: miEAA, GO Annotations indirect mature

microRNAs (8):
- rno-miR-206-3p
- rno-miR-376b-5p
- rno-miR-141-3p
- rno-miR-10b-5p
- rno-miR-21-5p
- rno-miR-124-3p
- rno-let-7d-5p
- rno-miR-134-5p
